# M2 macrophage, Heart

Organism: Mus musculus
Source: CellMarker 2.0
Tissue: Heart
Condition: normal

Marker genes (13):
- Adgre1 (adhesion G protein-coupled receptor E1): experiment (PMID 30912746)
- Mrc1 (mannose receptor, C type 1): experiment (PMID 30912746, 35222420)
- Ccr2 (C-C motif chemokine receptor 2): experiment (PMID 30912746)
- Clec10a (C-type lectin domain family 10, member A): experiment (PMID 32431172)
- Il10 (interleukin 10): experiment (PMID 32431172)
- Cbr2 (carbonyl reductase 2): experiment (PMID 35222420)
- Cd163 (CD163 antigen): experiment (PMID 34745139)
- Il1rn (interleukin 1 receptor antagonist): review (PMID 31353772)
- Cx3cr1 (C-X3-C motif chemokine receptor 1): experiment (PMID 30912746)
- Folr2 (folate receptor beta): experiment (PMID 35222420)
- Chil3 (chitinase-like 3): reported as Chi3l3; review (PMID 31353772)
- H2-Aa (histocompatibility 2, class II antigen A, alpha): experiment (PMID 30912746)
- Arg1 (arginase, liver): experiment (PMID 30912746, 32431172); review (PMID 31353772)

Cell Ontology: CL:0000890
Papers: Single-cell expression profiling reveals dynamic flux of cardiac stromal, vascular and immune cells in health and injury. eLife 2019 (PMID 30912746) | Aging induces cardiac mesenchymal stromal cell senescence and promotes endothelial cell fate of the CD90 + subset. Aging cell 2019 (PMID 31353772) | Single-Cell RNA Sequencing to Dissect the Immunological Network of Autoimmune Myocarditis. Circulation 2020 (PMID 32431172) | Single-Cell Analysis Revealed the Role of CD8 +Effector T Cells in Preventing Cardioprotective Macrophage Differentiation in the Early Phase of Heart Failure. Frontiers in immunology 2021 (PMID 34745139) | Single-Cell RNA Sequencing Identifies Intra-Graft Population Heterogeneity in Acute Heart Allograft Rejection in Mouse. Frontiers in immunology 2022 (PMID 35222420)
